Organism: Homo sapiens
Source: MSigDB 2026.2.Hs, GO biological process

Members (38):
- MIR221 (microRNA 221)
- STX4 (syntaxin 4)
- FAIM (Fas apoptotic inhibitory molecule)
- ICAM1 (intercellular adhesion molecule 1)
- PEA15 (proliferation and apoptosis adaptor protein 15)
- SFRP2 (secreted frizzled related protein 2)
- TMC8 (transmembrane channel like 8)
- RNF34 (ring finger protein 34)
- ATF3 (activating transcription factor 3)
- BCL2L1 (BCL2 like 1)
- PARK7 (Parkinsonism associated deglycase)
- THBS1 (thrombospondin 1)
- SP100 (SP100 nuclear body protein)
- TNFAIP3 (TNF alpha induced protein 3)
- CFLAR (CASP8 and FADD like apoptosis regulator)
- FGA (fibrinogen alpha chain)
- GSK3B (glycogen synthase kinase 3 beta)
- MIR222 (microRNA 222)
- DDX3X (DEAD-box helicase 3 X-linked)
- SFRP1 (secreted frizzled related protein 1)
- MADD (MAP kinase activating death domain)
- HMOX1 (heme oxygenase 1)
- GPX1 (glutathione peroxidase 1)
- FAIM2 (Fas apoptotic inhibitory molecule 2)
- PMAIP1 (phorbol-12-myristate-13-acetate-induced protein 1)
- RFFL (ring finger and FYVE like domain containing E3 ubiquitin protein ligase)
- BRCA1 (BRCA1 DNA repair associated)
- FEM1B (fem-1 homolog B)
- TMBIM1 (transmembrane BAX inhibitor motif containing 1)
- SCRT2 (scratch family transcriptional repressor 2)
- ARHGEF2 (Rho/Rac guanine nucleotide exchange factor 2)
- NOS3 (nitric oxide synthase 3)
- FGB (fibrinogen beta chain)
- SERPINE1 (serpin family E member 1)
- FGG (fibrinogen gamma chain)
- BMP5 (bone morphogenetic protein 5)
- GRINA (glutamate ionotropic receptor NMDA type subunit associated protein 1)
- LGALS3 (galectin 3)

Gene set: GOBP_REGULATION_OF_EXTRINSIC_APOPTOTIC_SIGNALING_PATHWAY_VIA_DEATH_DOMAIN_RECEPTORS
regulation of extrinsic apoptotic signaling pathway via death domain receptors
Exact source: GO:1902041
